Organism: Danio rerio
Source: Gene Ontology annotations
Aspect: molecular function
Evidence codes: IBA biological aspect of ancestor

Genes annotated directly: enables, IBA (5):
- cpeb2 (cytoplasmic polyadenylation element binding protein 2)
- cpeb3 (cytoplasmic polyadenylation element binding protein 3)
- cpeb4a (cytoplasmic polyadenylation element binding protein 4a)
- cpeb4b (cytoplasmic polyadenylation element binding protein 4b)
- cpeb1b (cytoplasmic polyadenylation element binding protein 1b)

GO term: translation factor activity, RNA binding
Functions during translation by binding to RNA during polypeptide synthesis at the ribosome.
Identifier: GO:0008135
Parent terms: is a translation factor activity
